Gene list: liver disease
Species: Homo sapiens
Database: Harmonizome dataset GAD Gene-Disease Associations
Description: Any disease or dysfunction of the liver and the intrahepatic bile ducts.. Pathological processes of the LIVER. (Experimental Factor Ontology, EFO_0001421)
Set type: disease
Association: gene-disease associations curated from genetic association studies
Measurement: genetic association by data aggregation from genome-wide association and other genetic association studies

Genes (11):
ADRB3 ALDH2 CYP17A1 CYP2C19 CYP2D6 HLA-DQB1 HLA-DRB1 MPO PSMB8 SERPINA1 TAP2
